ztf-28 (C2H2-type domain-containing protein) (part 3 of 3)
Caenorhabditis elegans, TF2DNA, genes with a predicted binding site upstream

Predicted targets, continued:
slc-17.5, slc-17.8, slc-25A37, slc-28.1, slc-30A9, slc-36.1, slc-36.2, slc-36.4, slc-36.5, slc-46A, slc-9B.2, slcf-2, slcr-46.1, slcr-46.2, sld-2, sld-5, slfl-4, slfl-5, slo-1, slo-2, slx-1, sma-1, sma-10, sma-3, sma-5,
smap-1, smc-4, smd-1, smex-1, smex-2, smf-2, smf-3, smg-1, smg-6, smgl-1, smi-1, smk-1, smr-1, smrn-1, sms-2, sms-3, smu-2, smut-1, smvt-1, sna-1, sna-2, sna-3, snai-1, snap-29, snb-2,
snb-5, snb-7, snf-11, snf-2, snf-7, snfc-5, snn-1, snr-3, snr-6, snr-7, snrp-200, snrp-27, snrp-40.2, snt-4, snt-5, snt-6, snu-13, snu-66, snx-13, snx-3, snx-6, soc-2, sod-2, sod-3, sod-5,
sol-2, somi-1, sop-2, sor-1, sorb-1, sosi-1, sox-3, sox-4, spat-3, spc-1, spch-2, spch-3, spcs-1, spcs-2, spd-1, spd-2, spd-5, spe-17, spe-18, spe-27, spe-36, spe-39, spe-4, spe-41, spe-42,
spe-43, spe-48, spe-5, spe-54, spe-9, spex-1, spex-2, spg-7, spi-3, spia-1, spig-11, spin-1, spin-2, spk-1, spl-1, spl-2, spn-4, spot-1, spp-1, spp-11, spp-12, spp-13, spp-15, spp-16, spp-17,
spp-18, spp-2, spp-25, spp-6, spp-8, spp-9, spr-2, sprr-1, sprr-2, spsb-2, spsp-1, spt-16, spt-5, sptf-3, sptl-2, sqd-1, sqr-1, sqrd-1, sqst-3, sqt-1, sqv-3, sqv-8, sra-12, sra-13, sra-17,
sra-18, sra-2, sra-20, sra-21, sra-22, sra-23, sra-24, sra-25, sra-26, sra-27, sra-28, sra-37, sra-39, sra-8, sra-9, srab-10, srab-16, srab-17, srab-21, srab-25, srab-8, srb-11, srb-12, srb-15, srb-17,
srb-18, srb-19, srb-6, srb-7, srb-9, srbc-12, srbc-14, srbc-16, srbc-19, srbc-20, srbc-21, srbc-23, srbc-25, srbc-3, srbc-37, srbc-38, srbc-39, srbc-41, srbc-43, srbc-5, srbc-51, srbc-61, srbc-62, srbc-65, srbc-68,
srbc-7, srbc-71, srbc-76, srbc-79, srbc-8, srbc-81, srbc-82, srbc-83, srbc-9, src-1, srd-1, srd-23, srd-27, srd-28, srd-29, srd-30, srd-33, srd-36, srd-42, srd-45, srd-46, srd-5, srd-54, srd-55, srd-56,
srd-58, srd-59, srd-60, srd-66, srd-68, srd-70, srd-73, srdh-1, sre-11, sre-14, sre-15, sre-20, sre-22, sre-27, sre-28, sre-29, sre-30, sre-32, sre-37, sre-4, sre-40, sre-43, sre-46, sre-48, sre-49,
sre-52, sre-53, sre-7, srf-3, srfb-1, srg-1, srg-10, srg-11, srg-13, srg-16, srg-21, srg-22, srg-25, srg-26, srg-28, srg-29, srg-30, srg-31, srg-33, srg-34, srg-36, srg-41, srg-42, srg-45, srg-46,
srg-48, srg-50, srg-57, srg-58, srg-61, srg-62, srg-68, srg-69, srg-7, srg-8, srg-9, srh-105, srh-120, srh-125, srh-129, srh-130, srh-135, srh-139, srh-140, srh-141, srh-147, srh-149, srh-15, srh-154, srh-159,
srh-166, srh-167, srh-169, srh-17, srh-171, srh-172, srh-173, srh-174, srh-177, srh-178, srh-179, srh-181, srh-182, srh-183, srh-184, srh-19, srh-192, srh-195, srh-20, srh-200, srh-203, srh-211, srh-216, srh-219, srh-22,
srh-220, srh-228, srh-229, srh-23, srh-233, srh-235, srh-236, srh-237, srh-24, srh-244, srh-246, srh-25, srh-261, srh-265, srh-27, srh-271, srh-274, srh-275, srh-282, srh-290, srh-293, srh-297, srh-299, srh-30, srh-301,
srh-303, srh-308, srh-31, srh-35, srh-36, srh-38, srh-40, srh-42, srh-44, srh-49, srh-5, srh-50, srh-55, srh-63, srh-67, srh-68, srh-70, srh-71, srh-72, srh-73, srh-74, srh-77, srh-79, srh-80, srh-82,
srh-88, srh-89, srh-95, srh-97, srh-98, sri-1, sri-12, sri-2, sri-26, sri-29, sri-30, sri-31, sri-32, sri-33, sri-34, sri-37, sri-38, sri-39, sri-40, sri-42, sri-43, sri-45, sri-46, sri-47, sri-5,
sri-6, sri-63, sri-65, sri-7, sri-71, sri-73, sri-77, sri-9, srj-11, srj-15, srj-16, srj-20, srj-25, srj-33, srj-38, srj-49, srj-5, srj-50, srj-57, srj-7, srj-8, srj-9, srlf-1, srlf-12, srlf-14,
srlf-16, srlf-17, srlf-19, srlf-27, srlf-28, srlf-3, srlf-37, srlf-4, srlf-6, srlf-7, srm-2, srm-5, srm-6, srp-1, srp-5, srpa-72, srr-1, srr-10, srr-2, srr-4, srr-5, srr-9, srsx-1, srsx-17, srsx-2,
srsx-21, srsx-25, srsx-31, srsx-32, srsx-35, srsx-38, srsx-39, srsx-5, srsx-7, srsx-9, srt-1, srt-14, srt-15, srt-2, srt-26, srt-27, srt-28, srt-31, srt-33, srt-36, srt-4, srt-40, srt-43, srt-47, srt-48,
srt-49, srt-5, srt-55, srt-56, srt-63, srt-65, srt-69, srt-70, srt-71, srt-72, srt-74, sru-13, sru-16, sru-2, sru-21, sru-28, sru-29, sru-3, sru-31, sru-35, sru-42, sru-45, sru-48, sru-7, sru-8,
srv-10, srv-16, srv-17, srv-19, srv-22, srv-28, srv-3, srw-1, srw-101, srw-107, srw-108, srw-11, srw-117, srw-118, srw-119, srw-12, srw-121, srw-124, srw-127, srw-134, srw-136, srw-142, srw-143, srw-144, srw-145,
srw-15, srw-16, srw-17, srw-19, srw-2, srw-22, srw-24, srw-31, srw-32, srw-38, srw-39, srw-53, srw-54, srw-59, srw-60, srw-61, srw-62, srw-63, srw-65, srw-7, srw-72, srw-75, srw-76, srw-8, srw-83,
srw-84, srw-85, srw-86, srw-87, srw-88, srw-9, srw-94, srw-95, srw-97, srx-101, srx-104, srx-108, srx-110, srx-112, srx-113, srx-125, srx-129, srx-131, srx-134, srx-135, srx-136, srx-16, srx-2, srx-21, srx-28,
srx-29, srx-3, srx-31, srx-32, srx-34, srx-36, srx-4, srx-5, srx-50, srx-54, srx-55, srx-58, srx-59, srx-63, srx-65, srx-73, srx-78, srx-80, srx-86, srx-88, srx-9, srx-93, srx-95, srx-96, srxa-1,
srxa-13, srxa-14, srxa-15, srxa-16, srxa-18, srxa-2, srxa-5, srz-100, srz-101, srz-104, srz-105, srz-11, srz-12, srz-13, srz-14, srz-16, srz-18, srz-19, srz-23, srz-25, srz-32, srz-37, srz-38, srz-5, srz-53,
srz-56, srz-63, srz-64, srz-67, srz-72, srz-79, srz-8, srz-82, srz-83, srz-9, srz-90, srz-97, sshk-1, ssp-16, ssp-31, ssp-32, ssp-33, ssp-36, ssp-37, ssq-1, ssq-3, sss-1, sss-2, sssh-1, sst-20,
ssu-2, sta-1, stdh-3, stg-1, stg-2, sth-1, stn-1, sto-1, sto-2, sto-5, str-101, str-102, str-108, str-111, str-114, str-115, str-116, str-120, str-123, str-13, str-130, str-136, str-139, str-141, str-145,
str-15, str-150, str-151, str-153, str-154, str-155, str-156, str-158, str-160, str-161, str-164, str-168, str-173, str-175, str-177, str-178, str-18, str-180, str-182, str-187, str-199, str-2, str-20, str-204, str-208,
str-209, str-221, str-224, str-226, str-228, str-230, str-231, str-245, str-247, str-25, str-250, str-253, str-255, str-260, str-261, str-264, str-267, str-3, str-31, str-32, str-37, str-40, str-41, str-44, str-5,
str-55, str-57, str-63, str-68, str-69, str-73, str-74, str-78, str-79, str-8, str-81, str-82, str-83, str-85, str-9, str-94, str-96, str-97, strd-1, strl-1, strm-1, strt-10, suca-1, sucl-1, suds-3,
suex-1, sul-2, sul-3, sulp-1, sulp-7, sulp-8, sup-12, sup-18, sup-36, sup-37, sup-46, supr-1, sur-6, sur-7, sut-2, svct-1, svh-1, swan-1, swd-2.1, swd-2.2, swm-1, swsn-1, swsn-2.2, swsn-3, swsn-4,
syd-9, syg-1, syg-2, sym-1, sym-2, symk-1, syp-3, syp-6, syx-17, syx-18, syx-3, syx-7, T01B10.5, T01B7.13, T01B7.5, T01C1.4, T01C3.3, T01C4.8, T01D1.3, T01D3.6, T01E8.1, T01G5.6, T01G5.7, T01G5.8, T02B11.4,
T02B11.9, T02C1.2, T02D1.8, T02E1.2, T02E9.6, T02G5.11, T02G5.3, T02G5.4, T02G6.6, T02H6.1, T02H6.3, T02H6.6, T02H6.7, T02H6.9, T03D3.5, T03E6.2, T03E6.9, T03F1.11, T03F6.10, T03G11.10, T03G11.9, T03G6.1, T04A11.2, T04A11.5, T04A8.13,
T04A8.18, T04B2.7, T04B8.5, T04C10.3, T04C12.11, T04C12.7, T04C9.1, T04C9.3, T04D3.5, T04F3.1, T04G9.6, T05A8.6, T05B11.7, T05B4.13, T05B4.4, T05B9.2, T05C1.1, T05C1.2, T05C1.5, T05C12.11, T05C12.15, T05C3.2, T05D4.5, T05E12.3, T05E12.8,
T05E12.9, T05E7.1, T05F1.13, T05F1.5, T05F1.8, T05G5.1, T05G5.4, T05G5.5, T05H10.1, T05H10.4, T05H4.11, T06A10.2, T06A4.1, T06C10.3, T06C12.11, T06C12.9, T06D4.1, T06D4.2, T06D8.10, T06D8.9, T06E4.7, T06E6.15, T06F4.1, T06F4.3, T06G6.3,
T06G6.4, T06G6.6, T06G6.8, T06H11.2, T07A9.14, T07C12.10, T07C4.12, T07D1.5, T07D10.3, T07D3.5, T07D3.9, T07E3.3, T07E3.4, T07F12.1, T07F12.4, T07F8.1, T07H3.10, T07H3.7, T08B2.11, T08B2.12, T08B2.3, T08B2.4, T08B6.4, T08B6.9, T08D10.3,
T08D10.4, T08D2.2, T08D2.4, T08D2.6, T08D2.8, T08G11.3, T08G2.2, T08G3.11, T08G3.7, T08G5.1, T08G5.15, T08G5.3, T08G5.7, T08G5.9, T09A12.1, T09A5.4, T09A5.5, T09B4.2, T09B4.3, T09B4.5, T09B9.3, T09B9.5, T09D3.9, T09E11.9, T09F3.4,
T09F5.12, T10B10.4, T10B11.6, T10B5.10, T10B5.3, T10B5.4, T10B5.7, T10C6.15, T10C6.2, T10C6.6, T10D4.14, T10D4.7, T10E9.1, T10E9.2, T10E9.5, T10E9.6, T10G3.2, T10G3.4, T10H4.4, T11B7.5, T11F8.4, T11F9.1, T11F9.14, T11G6.5, T12A7.6,
T12A7.9, T12B5.14, T12B5.15, T12C9.7, T12D8.10, T12D8.5, T12D8.9, T12E12.6, T12F5.2, T12G3.4, T13A10.1, T13B5.9, T13C2.2, T13C2.7, T13C5.10, T13C5.3, T13C5.6, T13F3.4, T13F3.8, T13G4.1, T13H5.1, T13H5.8, T14E8.2, T14G10.8, T14G12.6,
T14G8.4, T15B12.1, T15B12.2, T15B7.15, T15B7.17, T15D6.9, T16A1.4, T16A1.5, T16A9.3, T16A9.5, T16G1.13, T16G1.2, T16G1.6, T16G1.9, T16G12.8, T16H12.1, T16H12.2, T16H12.3, T17A3.12, T18D3.1, T18D3.5, T18D3.9, T19C3.2, T19C3.3, T19C3.4,
T19C3.5, T19C3.6, T19C9.8, T19D12.5, T19D12.6, T19D7.5, T20B12.7, T20B3.1, T20B3.14, T20D4.16, T20D4.17, T20D4.20, T20D4.3, T20F10.2, T20F5.4, T20F5.8, T20F7.5, T21B10.4, T21B4.15, T21B6.3, T21C9.13, T21E8.5, T21E8.7, T21G5.2, T21H3.1,
T21H8.5, T22B2.2, T22B7.3, T22B7.4, T22C1.12, T22C1.8, T22C1.9, T22C8.1, T22D1.17, T22D1.3, T22D1.5, T22D1.8, T22F3.10, T22F3.12, T22F3.7, T22F7.3, T22G5.1, T22H2.4, T23B12.5, T23B12.6, T23B3.2, T23B3.5, T23B3.6, T23B5.3, T23D8.3,
T23E1.3, T23E7.2, T23F1.3, T23F11.4, T23F2.2, T23F2.3, T23F2.4, T23F2.5, T23F4.1, T23F4.5, T23F6.5, T23G11.11, T23G11.4, T23G7.2, T24A6.2, T24B8.3, T24B8.7, T24C12.1, T24C12.3, T24C2.3, T24C4.3, T24C4.5, T24D1.2, T24D5.4, T24D5.5,
T24D5.6, T24E12.12, T24E12.2, T24E12.6, T24F1.4, T24F1.7, T25B2.2, T25B2.3, T25B6.1, T25B6.5, T25B9.1, T25B9.11, T25B9.12, T25B9.2, T25B9.3, T25D1.1, T25D1.2, T25D10.1, T25F10.1, T25F10.4, T25G12.1, T25G12.13, T25G12.2, T25G12.3, T25G3.1,
T26A8.4, T26C11.3, T26C11.9, T26C12.3, T26C5.2, T26E3.10, T26E3.5, T26E3.7, T26E4.2, T26E4.3, T26E4.9, T26F2.1, T26G10.3, T26H5.10, T26H5.11, T26H5.4, T26H8.4, T26H8.5, T27A10.2, T27A10.6, T27A3.5, T27A8.4, T27C10.8, T27C5.10, T27C5.12,
T27E4.5, T27E4.7, T27E7.3, T27F6.1, T27F6.7, T28A11.13, T28A11.17, T28A11.22, T28A11.4, T28A8.2, T28A8.3, T28A8.6, T28B11.1, T28B4.2, T28B8.4, T28C12.6, T28C6.3, T28C6.7, T28D6.5, T28D9.4, T28F12.1, T28F2.1, T28F2.2, T28F3.5, T28F3.8,
T28F3.9, T28F4.1, T28F4.6, T28H10.1, tab-1, tac-1, taco-1, taf-10, taf-11.1, taf-12, taf-13, taf-8, tag-10, tag-115, tag-138, tag-229, tag-272, tag-273, tag-275, tag-293, tag-296, tag-307, tag-314, tag-329, tag-335,
tag-344, tag-353, tag-89, tald-1, tam-1, tank-1, tass-1, tat-6, tatn-1, tax-2, tax-4, tba-1, tba-2, tba-4, tba-5, tba-8, tbb-1, tbb-4, tbc-14, tbc-16, tbc-17, tbc-18, tbc-20, tbc-3, tbc-8,
tbc-9, tbck-1, tbg-1, tbx-2, tbx-31, tbx-34, tbx-37, tbx-38, tbx-41, tcab-1, tcc-1, tcer-1, tcl-2, tdpo-1, tebp-2, teg-1, teg-4, tes-1, tftc-3, tgt-1, thk-1, thn-1, thn-2, thn-3, thn-6,
thoc-2, thoc-3, thoc-5, thoc-7, thum-1, tiam-1, tiar-2, timm-17B.2, timm-23, tin-13, tin-44, tipn-1, tir-1, tkr-1, tkr-2, tkr-3, tlk-1, tmbi-4, tmc-2, tmed-1, tmed-10, tmem-107, tmem-120, tmem-131, tmem-132,
tmem-135, tmem-145, tmem-189, tmem-208, tmem-39, tni-4, tnt-2, tnt-3, toc-1, toca-1, toca-2, toe-1, toe-4, tofu-4, toh-1, tomm-22, tomm-7, top-1, top-3A, top-3B, tpan-1, tph-1, tppp-1, tpra-1, tps-2,
tpst-1, tpst-2, tra-2, trak-1, tram-1, trcs-1, trcs-2, trd-1, tre-1, trh-1, tric-1B.1, tric-1B.2, trim-21, trip-4, trm-2A, trmt-10C.2, trp-1, trp-4, trpa-1, trpl-5, trpp-10, trpp-12, trt-1, trx-2, trx-5,
try-1, try-11, try-16, try-5, try-6, try-7, try-8, try-9, tsct-1, tsct-2, tsp-10, tsp-11, tsp-12, tsp-17, tsp-21, tsp-5, tsp-7, tsp-9, ttbk-2.2, ttbk-4, ttbk-5, ttbk-8.1, ttbk-8.2, ttc-17, ttc-36,
ttc-37, ttc-5, ttr-1, ttr-10, ttr-13, ttr-16, ttr-18, ttr-20, ttr-24, ttr-32, ttr-33, ttr-38, ttr-4, ttr-40, ttr-45, ttr-5, ttr-53, ttr-54, ttr-56, ttr-57, ttr-8, ttx-3, ttyh-1, tut-2, twk-10,
twk-12, twk-13, twk-21, twk-24, twk-25, twk-29, twk-35, twk-36, twk-4, twk-42, twk-43, twk-48, twk-49, twk-5, twk-7, twk-9, txdc-12.1, txdc-12.2, txdc-9, txt-12, txt-14, txt-17, txt-19, txt-3, txt-6,
txt-8, tyr-1, tyr-3, tyr-6, tyra-3, uaf-1, ubc-14, ubc-16, ubc-20, ubc-21, ubc-22, ubc-3, ubc-8, ubh-3, ubq-2, ubr-5, ubxn-1, ubxn-2, ubxn-3, ubxn-5, ubxn-6, ucr-1, ucr-11, ucr-2.3, uda-1,
uev-2, ufl-1, ugt-1, ugt-15, ugt-16, ugt-17, ugt-19, ugt-22, ugt-23, ugt-27, ugt-28, ugt-29, ugt-3, ugt-30, ugt-4, ugt-42, ugt-43, ugt-44, ugt-49, ugt-5, ugt-50, ugt-51, ugt-54, ugt-55, ugt-56,
ugt-58, ugt-60, ugt-61, ugt-63, ugtp-1, uig-1, ule-1, ule-3, ule-4, ulp-1, unc-103, unc-104, unc-105, unc-11, unc-115, unc-119, unc-120, unc-122, unc-129, unc-13, unc-132, unc-15, unc-17, unc-2, unc-22,
unc-27, unc-29, unc-3, unc-30, unc-31, unc-36, unc-37, unc-38, unc-4, unc-41, unc-42, unc-44, unc-49, unc-5, unc-52, unc-53, unc-54, unc-55, unc-58, unc-59, unc-70, unc-73, unc-75, unc-80, unc-82,
unc-83, unc-89, unc-9, unc-94, unc-96, unc-97, uncp-18, unk-1, upp-1, usp-4, usp-50, usp28, utp-11, utp-14, uvs-1, vab-10, vab-23, vab-3, vacl-14, vamp-8, VC5.1, VC5.2, vep-2, vglu-2, vglu-3,
vha-11, vha-13, vha-16, vha-17, vha-18, vha-2, vha-3, vha-5, vha-8, vhp-1, vig-1, viro-2, vit-2, vit-6, vkmt-1, vms-1, vpat-1, vps-11, vps-22, vps-24, vps-26, vps-32.1, vps-33.1, vps-35, vps-37,
vps-41, vps-51, vps-72, vsra-1, vti-1, vtip-1, VW02B12L.2, VY10G11R.1, VY35H6BL.2, VZK822L.2, W01A8.2, W01A8.6, W01B11.6, W01B6.3, W01B6.4, W01D2.6, W01F3.2, W02B12.1, W02B12.12, W02B12.16, W02B8.1, W02C12.2, W02D7.8, W02D9.6, W02D9.7,
W02D9.9, W02G9.10, W02G9.4, W02H5.10, W02H5.12, W02H5.16, W02H5.5, W02H5.8, W03C9.2, W03C9.5, W03D8.1, W03D8.10, W03D8.2, W03D8.3, W03D8.7, W03D8.8, W03F11.5, W03F8.4, W03F9.1, W03F9.2, W03F9.3, W03G1.8, W03G11.4, W03G9.5, W03G9.9,
W03H9.1, W04A4.6, W04A8.1, W04A8.6, W04A8.9, W04B5.2, W04B5.3, W04B5.5, W04C9.2, W04C9.4, W04C9.6, W04D12.1, W04D2.4, W04E12.2, W04E12.3, W04E12.5, W04E12.9, W04G3.10, W04G3.5, W04G5.10, W04G5.3, W04G5.5, W04G5.8, W05B10.3, W05B10.4,
W05B5.1, W05E10.2, W05F2.8, W05H5.1, W05H7.1, W05H9.2, W05H9.3, W06A11.4, W06A7.4, W06B4.2, W06D11.1, W06D4.3, W06G6.10, W06G6.12, W06G6.17, W06G6.21, W06H8.2, W06H8.4, W07A12.8, W07B8.3, W07E6.5, W07G4.5, W07G4.7, W07G4.8, W08A12.2,
W08D2.11, W08E12.2, W08E12.4, W08E12.5, W08E12.9, W08F4.1, W08F4.3, W08F4.5, W08F4.7, W08G11.1, W09B6.5, W09C2.7, W09C2.8, W09C2.9, W09C3.1, W09C3.2, W09C3.4, W09C5.1, W09C5.12, W09D6.1, W09G12.10, W09G12.6, W09G12.7, W09G12.9, W09G3.1,
W09G3.8, W09H1.1, W10C4.1, W10C8.4, W10C8.5, W10G11.1, W10G11.17, W10G11.19, W10G11.4, W10G6.6, wac-1.1, wago-1, wago-5, wah-1, wapl-1, warf-1, wars-1, wbp-2, wbp-4, wdfy-3, wdr-23, wdr-31, wdr-48, wdr-5.1, wdr-5.2,
wdr-83, wht-1, wht-2, wht-3, wht-5, wht-8, wip-1, wrt-1, wrt-4, wrt-9, wshc-4, wshc-5, wve-1, xbp-1, xbx-1, xbx-5, xbx-9, xnd-1, xol-1, xpc-1, xpf-1, xpo-2, xrn-2, xxxp-1, Y102A11A.1,
Y102A11A.3, Y102A11A.9, Y102A5C.27, Y102A5C.40, Y102E9.3, Y102E9.5, Y102F5A.1, Y104H12D.2, Y105C5A.17, Y105C5A.24, Y105C5B.1418, Y105C5B.17, Y105C5B.5, Y105E8A.14, Y105E8A.20, Y105E8A.21, Y105E8A.27, Y105E8A.28, Y105E8A.32, Y105E8B.11, Y105E8B.6, Y106G6A.4, Y106G6D.6, Y106G6E.4, Y106G6G.1,
Y106G6G.2, Y106G6H.1, Y106G6H.13, Y108G3AL.2, Y10G11A.1, Y110A2AL.1, Y110A2AL.10, Y110A2AL.2, Y110A2AL.7, Y110A2AM.1, Y110A2AR.1, Y110A7A.15, Y110A7A.21, Y110A7A.9, Y111B2A.1, Y111B2A.27, Y113G7A.13, Y113G7A.16, Y116A8A.150, Y116A8C.23, Y116A8C.24, Y116A8C.25, Y116A8C.29, Y116A8C.3, Y116A8C.37,
Y116A8C.38, Y116A8C.44, Y116A8C.463, Y116F11B.13, Y116F11B.6, Y119C1B.3, Y11D7A.10, Y11D7A.8, Y13C8A.1, Y13C8A.2, Y14H12A.2, Y14H12B.1, Y14H12B.2, Y17D7B.3, Y17D7C.1, Y17D7C.6, Y17G7B.18, Y17G7B.19, Y17G7B.21, Y17G7B.22, Y17G7B.8, Y17G9A.4, Y17G9B.11, Y18D10A.22, Y18H1A.2,
Y18H1A.4, Y18H1A.9, Y19D10A.11, Y19D10A.16, Y19D10A.17, Y19D10B.1, Y19D2B.1, Y19D2B.2, Y1A5A.2, Y20F4.4, Y22D7AL.1, Y22D7AL.12, Y22D7AL.15, Y22D7AL.16, Y22D7AL.6, Y22D7AL.9, Y22D7AR.12, Y22D7AR.14, Y22D7AR.2, Y22D7AR.6, Y22D7AR.7, Y23H5B.2, Y24D9A.5, Y24F12A.1, Y25C1A.2,
Y25C1A.7, Y25C1A.8, Y26D4A.21, Y26D4A.3, Y26G10.4, Y26G10.6, Y27F2A.8, Y27F2A.9, Y32B12A.5, Y32B12B.1, Y32B12B.2, Y32B12C.1, Y32F6A.4, Y32F6B.1, Y32G9A.10, Y32G9A.12, Y32G9A.2, Y32G9A.3, Y32H12A.1, Y34D9A.3, Y34D9A.8, Y34F4.3, Y35H6.3, Y37A1A.2, Y37A1A.4,
Y37D8A.16, Y37D8A.19, Y37D8A.4, Y37D8A.6, Y37D8A.8, Y37E11AL.5, Y37E11AM.2, Y37E11B.2, Y37E11B.5, Y37E11B.9, Y37E3.17, Y37E3.19, Y37F4.2, Y37F4.4, Y37F4.6, Y37F4.7, Y37H2A.14, Y37H2A.18, Y37H2C.4, Y37H9A.5, Y38A10A.11, Y38A10A.2, Y38C1AA.1, Y38C1AA.7, Y38C1BA.1,
Y38E10A.1, Y38E10A.14, Y38E10A.17, Y38E10A.2, Y38E10A.20, Y38E10A.3, Y38F1A.2, Y38F1A.4, Y38F1A.8, Y38H6A.1, Y38H6A.3, Y38H6C.15, Y38H6C.20, Y38H6C.23, Y38H6C.24, Y38H6C.25, Y38H8A.12, Y38H8A.4, Y39A1A.18, Y39A1A.24, Y39A1A.27, Y39A1A.3, Y39A3A.2, Y39A3B.3, Y39A3B.7,
Y39A3CL.3, Y39A3CL.4, Y39B6A.1, Y39B6A.3, Y39B6A.69, Y39B6A.7, Y39B6A.9, Y39F10A.3, Y39F10C.3, Y39G10AR.11, Y39G10AR.32, Y39G8B.1, Y39G8B.2, Y39G8B.5, Y39G8C.2, Y39H10A.5, Y40B10A.4, Y40B10A.5, Y40B10A.9, Y40B1A.2, Y40C7B.4, Y40H7A.11, Y40H7A.9, Y41C4A.17, Y41C4A.22,
Y41C4A.8, Y41D4A.3, Y41D4A.6, Y41D4B.1, Y41D4B.15, Y41D4B.17, Y41D4B.4, Y41D4B.6, Y41E3.7, Y41E3.8, Y41G9A.6, Y42G9A.3, Y43B11AR.3, Y43C5A.4, Y43C5B.2, Y43D4A.2, Y43D4A.3, Y43D4A.4, Y43F11A.1, Y43F11A.4, Y43F8B.10, Y43F8B.11, Y43F8B.15, Y43F8B.19, Y43F8B.2,
Y43F8B.28, Y43F8B.29, Y43F8B.3, Y43F8B.7, Y43F8B.9, Y43F8C.13, Y43F8C.15, Y43F8C.16, Y43F8C.17, Y43F8C.23, Y43F8C.3, Y44A6B.3, Y44A6D.6, Y45F10B.12, Y45F10B.13, Y45F10B.3, Y45F10B.9, Y45F10D.14, Y45F10D.16, Y45F10D.7, Y45F3A.1, Y45F3A.5, Y45F3A.9, Y45G12B.2, Y45G12C.6,
Y45G5AL.1, Y45G5AM.4, Y46B2A.3, Y46D2A.2, Y46E12A.2, Y46E12A.5, Y46G5A.22, Y46G5A.23, Y46G5A.28, Y46G5A.38, Y46H3C.6, Y46H3D.1, Y46H3D.8, Y47D3A.13, Y47D3A.20, Y47D3A.32, Y47D3A.34, Y47D3A.5, Y47D3B.12, Y47D7A.13, Y47D7A.3, Y47D9A.1, Y47D9A.5, Y47G6A.25, Y47G6A.3,
Y47G6A.5, Y47G6A.9, Y47H10A.2, Y47H9B.2, Y47H9C.1, Y47H9C.9, Y48A6C.8, Y48B6A.5, Y48C3A.5, Y48D7A.1, Y48E1B.8, Y48E1C.1, Y48G10A.1, Y48G1A.2, Y48G1BM.7, Y48G1C.7, Y48G8AL.12, Y48G8AL.13, Y48G8AL.15, Y48G8AL.7, Y48G9A.12, Y48G9A.6, Y48G9A.9, Y49E10.16, Y49E10.18,
Y49E10.29, Y49E10.30, Y49F6B.14, Y49F6B.2, Y49F6B.9, Y49G5B.1, Y4C6B.1, Y4C6B.3, Y4C6B.4, Y4C6B.7, Y50D4A.1, Y50D4A.5, Y50D4B.1, Y50D7A.1, Y50D7A.12, Y50D7A.13, Y50E8A.1, Y50E8A.10, Y50E8A.11, Y50E8A.2, Y50E8A.5, Y50F7A.2, Y51A2B.4, Y51A2B.5, Y51A2B.8,
Y51A2D.1, Y51A2D.21, Y51A2D.8, Y51B9A.5, Y51B9A.8, Y51F10.3, Y51F10.4, Y51H4A.16, Y51H4A.21, Y51H4A.22, Y51H4A.25, Y51H4A.8, Y51H4A.935, Y51H4A.936, Y51H4A.937, Y51H7BR.4, Y51H7BR.7, Y51H7BR.8, Y51H7C.1, Y51H7C.13, Y51H7C.3, Y51H7C.8, Y52B11A.10, Y52B11A.20, Y52B11A.3,
Y52B11A.8, Y52D5A.2, Y52E8A.1, Y52E8A.2, Y53C10A.10, Y53C10A.15, Y53C12A.11, Y53C12A.3, Y53C12A.6, Y53F4A.2, Y53F4B.1, Y53F4B.12, Y53F4B.14, Y53F4B.17, Y53F4B.20, Y53F4B.51, Y53G8AL.3, Y53G8AL.4, Y53G8AR.5, Y53H1C.3, Y54C5A.1, Y54E10A.11, Y54E10A.13, Y54E10A.17, Y54E10BL.1,
Y54E5A.2, Y54E5A.8, Y54F10AL.1, Y54F10AM.6, Y54F10AM.8, Y54F10AR.1, Y54F10BM.12, Y54F10BM.3, Y54F10BM.6, Y54F10BM.9, Y54G11A.14, Y54G11A.3, Y54G11A.7, Y54G2A.10, Y54G2A.11, Y54G2A.15, Y54G2A.16, Y54G2A.19, Y54G2A.24, Y54G2A.26, Y54G2A.41, Y54G2A.42, Y54G2A.48, Y54G9A.5, Y54H5A.2,
Y55B1BL.1, Y55B1BR.6, Y55D5A.1, Y55D5A.2, Y55F3AM.13, Y55F3AM.5, Y55F3AM.9, Y55F3AR.2, Y55F3BL.4, Y55F3BR.10, Y55F3BR.2, Y55F3C.4, Y56A3A.33, Y56A3A.7, Y57A10A.2, Y57A10A.29, Y57A10A.3, Y57A10A.31, Y57A10A.4, Y57A10A.5, Y57A10A.7, Y57A10B.2, Y57A10C.1, Y57A10C.9, Y57E12B.1,
Y57E12B.10, Y57E12B.4, Y57G11B.2, Y57G11C.1142, Y57G11C.21, Y57G11C.30, Y57G11C.33, Y57G11C.51, Y57G11C.7, Y57G7A.5, Y58A7A.5, Y59A8B.19, Y59A8B.24, Y59A8B.8, Y59C2A.2, Y59E9AL.36, Y59E9AL.4, Y59E9AR.10, Y59E9AR.2, Y59E9AR.8, Y59E9AR.9, Y59H11AM.1, Y59H11AM.4, Y59H11AR.3, Y5F2A.4,
Y5H2A.4, Y60A3A.16, Y60A3A.19, Y60A3A.21, Y60A3A.24, Y60A3A.25, Y60A3A.8, Y60A9.1, Y60A9.3, Y60C6A.1, Y61A9LA.3, Y62E10A.13, Y62E10A.20, Y62E10A.3, Y62F5A.9, Y62H9A.1, Y62H9A.13, Y62H9A.7, Y64G10A.2, Y64G10A.7, Y64H9A.2, Y65A5A.1, Y65A5A.2, Y65B4A.7, Y65B4A.8,
Y65B4BL.1, Y65B4BL.3, Y66A7A.4, Y66A7A.9, Y66C5A.1, Y66C5A.2, Y66D12A.10, Y66D12A.19, Y66D12A.24, Y66D12A.30, Y66D12A.6, Y66D12A.8, Y66H1A.5, Y67A10A.15, Y67A10A.7, Y67D2.2, Y67D2.5, Y67H2A.10, Y67H2A.2, Y67H2A.7, Y68A4B.3, Y69A2AL.2, Y69A2AR.18, Y69A2AR.28, Y69A2AR.32,
Y69E1A.1, Y69E1A.5, Y69H2.1, Y69H2.10, Y69H2.17, Y69H2.9, Y6B3B.9, Y6E2A.1, Y6E2A.10, Y6G8.2, Y6G8.5, Y6G8.6, Y70C5A.2, Y70C5A.3, Y70C5B.1, Y71A12B.10, Y71A12B.12, Y71A12B.2, Y71A12B.24, Y71F9AL.1, Y71F9AL.11, Y71F9AL.2, Y71F9AR.4, Y71F9B.1, Y71F9B.14,
Y71F9B.15, Y71F9B.2, Y71F9B.6, Y71F9B.9, Y71G12A.4, Y71G12B.10, Y71G12B.13, Y71G12B.17, Y71G12B.27, Y71G12B.28, Y71G12B.31, Y71G12B.35, Y71G12B.38, Y71H2AM.11, Y71H2AM.14, Y71H2AM.6, Y71H2AR.2, Y71H2B.5, Y72A10A.1, Y73B3A.10, Y73B3A.11, Y73B3A.13, Y73B3A.21, Y73B3A.3, Y73B3A.8,
Y73B3B.1, Y73B3B.3, Y73B6A.3, Y73B6BL.12, Y73B6BL.23, Y73B6BL.270, Y73B6BL.288, Y73B6BL.29, Y73B6BL.37, Y73B6BL.45, Y73C8B.2, Y73C8C.10, Y73C8C.3, Y73E7A.1, Y73E7A.5, Y73F4A.1, Y73F4A.3, Y73F8A.10, Y73F8A.1159, Y73F8A.12, Y73F8A.13, Y73F8A.14, Y73F8A.15, Y73F8A.22, Y73F8A.23,
Y73F8A.35, Y74C10AR.2, Y75B12A.2, Y75B12B.1, Y75B12B.11, Y75B12B.13, Y75B12B.3, Y75B12B.8, Y75B7AR.1, Y75B7B.1, Y75B8A.28, Y75B8A.33, Y75B8A.34, Y75B8A.37, Y75B8A.44, Y75B8A.6, Y75B8A.8, Y75D11A.1, Y76A2B.4, Y76B12C.4, Y76B12C.6, Y77E11A.12, Y77E11A.8, Y79H2A.2, Y79H2A.4,
Y7A5A.1, Y7A5A.20, Y7A5A.7, Y80D3A.16, Y80D3A.8, Y81G3A.1, Y81G3A.6, Y82E9BL.1, Y82E9BL.12, Y82E9BL.2, Y82E9BL.3, Y82E9BR.10, Y82E9BR.14, Y82E9BR.17, Y82E9BR.18, Y82E9BR.19, Y82E9BR.22, Y82E9BR.5, Y82E9BR.9, Y87G2A.1, Y87G2A.18, Y87G2A.19, Y8A9A.2, Y8A9A.4, Y92H12A.5,
Y92H12BL.1, Y92H12BM.1, Y92H12BR.2, Y92H12BR.3, Y94H6A.12, Y94H6A.2, Y94H6A.5, Y95B8A.6, Y95D11A.3, Y97E10AR.1, Y97E10AR.2, Y97E10AR.3, Y97E10C.1, Y9C2UA.2, Y9C9A.16, Y9C9A.17, yars-1, ykt-6, ymel-1, yop-1, ythc-2, zak-1, ZC101.1, ZC123.1, ZC132.9,
ZC15.5, ZC178.2, ZC190.10, ZC190.2, ZC190.4, ZC190.5, ZC190.6, ZC190.9, ZC196.3, ZC196.4, ZC204.14, ZC204.17, ZC21.10, ZC21.6, ZC21.9, ZC239.13, ZC239.15, ZC239.20, ZC239.21, ZC239.22, ZC239.3, ZC239.6, ZC247.2, ZC250.4, ZC250.5,
ZC262.2, ZC262.4, ZC266.1, ZC317.1, ZC317.7, ZC334.7, ZC373.3, ZC404.15, ZC404.2, ZC404.7, ZC412.4, ZC416.2, ZC434.10, ZC434.3, ZC434.9, ZC443.7, ZC449.1, ZC455.1, ZC477.10, ZC487.1, ZC487.3, ZC504.1, ZC513.2, ZC53.1, ZC53.2,
ZC53.4, ZC581.2, ZC581.3, ZC581.7, ZC84.1, ZC84.7, zfr-1, zhp-2, zhp-4, zif-1, zig-11, zig-5, zig-6, zig-7, zim-2, zip-2, zip-5, zip-6, zipt-13, zipt-2.1, zipt-2.3, zipt-3, ZK1010.2, ZK1010.5, ZK1010.6,
ZK1010.8, ZK1025.3, ZK1037.6, ZK1053.3, ZK1053.6, ZK1055.3, ZK1055.5, ZK1055.7, ZK1058.9, ZK1086.2, ZK1098.11, ZK1098.6, ZK112.3, ZK112.5, ZK1127.13, ZK1127.4, ZK1128.3, ZK1193.3, ZK1193.4, ZK121.2, ZK1225.5, ZK1236.1, ZK1236.9, ZK1240.11, ZK1240.2,
ZK1240.4, ZK1240.6, ZK1248.11, ZK1248.15, ZK1248.20, ZK1248.5, ZK1290.5, ZK1307.2, ZK1307.4, ZK1307.7, ZK131.11, ZK1320.13, ZK1320.2, ZK1320.3, ZK1320.9, ZK1321.1, ZK1321.4, ZK154.1, ZK154.6, ZK177.9, ZK180.6, ZK185.2, ZK185.4, ZK218.11, ZK218.7,
ZK228.10, ZK228.13, ZK250.2, ZK265.7, ZK287.7, ZK287.9, ZK353.10, ZK353.9, ZK354.7, ZK354.8, ZK355.2, ZK355.3, ZK355.8, ZK380.2, ZK380.4, ZK39.10, ZK402.2, ZK418.13, ZK418.2, ZK470.2, ZK470.4, ZK484.7, ZK512.10, ZK512.11, ZK512.2,
ZK512.4, ZK512.8, ZK54.3, ZK546.2, ZK546.7, ZK563.7, ZK593.3, ZK6.6, ZK616.3, ZK616.5, ZK622.4, ZK632.4, ZK637.12, ZK637.15, ZK637.4, ZK662.2, ZK666.12, ZK666.14, ZK666.4, ZK678.3, ZK682.7, ZK686.5, ZK686.6, ZK688.5, ZK688.9,
ZK697.14, ZK742.3, ZK757.1, ZK757.10, ZK783.5, ZK809.5, ZK813.1, ZK813.5, ZK813.6, ZK813.7, ZK822.9, ZK84.1, ZK849.1, ZK849.6, ZK856.14, ZK856.16, ZK856.7, ZK858.2, ZK858.6, ZK892.6, ZK896.1, ZK896.4, ZK896.5, ZK899.1, ZK909.7,
ZK930.4, ZK930.6, ZK930.7, ZK945.4, ZK945.7, ZK945.8, ZK970.8, ZK973.11, ZK973.9, zmp-1, zmp-5, zmp-6, znf-474, znf-593, znf-622, ztf-1, ztf-11, ztf-15, ztf-16, ztf-17, ztf-18, ztf-22, ztf-25, ztf-26, ztf-28,
ztf-29, ztf-30, zwl-1, zyg-9, zyx-1
